Organism: Caenorhabditis elegans
Source: Alliance of Genome Resources curated wild-type expression

Genes expressed here (13):
- gld-1 (Female germline-specific tumor suppressor gld-1): (Nematoda Life Stage, RNA in situ) PMID:8948583
- ten-1 (EGF-like domain-containing protein;Teneurin-1;Tox-GHH domain-containing protein): (Nematoda Life Stage, in situ reporter) PMID:15936327
- inx-3 (Innexin-3): (Nematoda Life Stage, immunohistochemistry) PMID:12679112
- mom-2 (Protein mom-2): (8-cell embryo Ce, RNA in situ) PMID:28049659
- ftt-2 (14-3-3 domain-containing protein;14-3-3-like protein 2): (Nematoda Life Stage, RNA in situ) PMID:9171285
- mes-3 (Polycomb protein mes-3): (Nematoda Life Stage, immunohistochemistry) PMID:11729149
- mrg-1 (Mortality factor related protein 1): (Nematoda Life Stage, immunohistochemistry) PMID:17215300
- nhr-2 (Nuclear hormone receptor family member nhr-2): (Nematoda Life Stage, immunohistochemistry) PMID:9133437
- scc-1 (Sister chromatid cohesion protein 1): (Nematoda Life Stage, immunohistochemistry) PMID:12808038
- apx-1 (Anterior pharynx in excess protein 1;Delta-like protein;EGF-like domain-containing protein): (Nematoda Life Stage, RNA in situ) PMID:8674418
- sun-1 (Sun domain-containing protein 1): (Nematoda Life Stage, immunohistochemistry) PMID:15100407
- plp-1 (Transcriptional activator plp-1): (Nematoda Life Stage, immunohistochemistry) PMID:19084000
- glp-1 (glp-1/Notch intracellular domain): (Nematoda Life Stage, immunohistochemistry) PMID:8168128

Structure: ABpr
embryonic cell
Identifier: WBbt:0006422
Parent terms: is a embryonic cell
